FAM47A (Homo sapiens): relations recorded in curated interaction databases

FAM47A interacts with MBD3 (BIND) [PMID 14633992]; NCK2 (IntAct/BioGRID) [PMID 32296183]; RNF123 (BioGRID) [PMID 29676528].